Organism: Drosophila melanogaster
Source: TFLink, small- and large-scale evidence

Targets (1):
Or59b

Transcription factor: pdm3 (pou domain motif 3)
